Organism: Homo sapiens
Source: Probes & Drugs

Targets (6):
- ALDH1A1 (aldehyde dehydrogenase 1 family member A1): biochemical pActivity 4.45
- HPGD (15-hydroxyprostaglandin dehydrogenase): biochemical pActivity 4.5
- IMPA1 (inositol monophosphatase 1): biochemical pActivity 4.55
- NPC1 (NPC intracellular cholesterol transporter 1): biochemical pActivity 5.3
- RAB9A (RAB9A, member RAS oncogene family): biochemical pActivity 5.4
- SMN1 (survival of motor neuron 1, telomeric): biochemical pActivity 5.0

Compound: WAY-116357
